Syncope and collapse
Homo sapiens, Enrichr library PheWeb 2019

Set type: genes mapped to variants associated with a trait
Resource: http://pheweb.sph.umich.edu/

Genes (30):
- DACT2 (dishevelled binding antagonist of beta catenin 2)
- TOMM40 (translocase of outer mitochondrial membrane 40)
- AFAP1L2 (actin filament associated protein 1 like 2)
- CCDC171 (coiled-coil domain containing 171)
- TCHHL1 (trichohyalin like 1)
- PFKFB3 (6-phosphofructo-2-kinase/fructose-2,6-biphosphatase 3)
- PLCL2 (phospholipase C like 2)
- CLEC4E (C-type lectin domain family 4 member E)
- RP11-105C20.2
- GBE1 (1,4-alpha-glucan branching enzyme 1)
- SLCO3A1 (solute carrier organic anion transporter family member 3A1)
- PEX11G (peroxisomal biogenesis factor 11 gamma)
- ARID1B (AT-rich interaction domain 1B)
- VSTM2A (V-set and transmembrane domain containing 2A)
- PFKP (phosphofructokinase, platelet)
- TCHH (trichohyalin)
- ACTN1 (actinin alpha 1)
- ZNF608 (zinc finger protein 608)
- FOXN2 (forkhead box N2)
- RPA1 (replication protein A1)
- AP000708.1
- NDRG2 (NDRG family member 2)
- RPTN (repetin)
- ERC1 (ELKS/RAB6-interacting/CAST family member 1)
- AL445989.1
- OLIG3 (oligodendrocyte transcription factor 3)
- ATP5PF (ATP synthase peripheral stalk subunit F6)
- RP11-322L20.1
- PTPRG (protein tyrosine phosphatase receptor type G)
- ROBO1 (roundabout guidance receptor 1)
